Organism: Homo sapiens
Source: Enrichr library GeneSigDB
Set type: gene signatures transcribed from tables of published papers
Resource: https://pubmed.ncbi.nlm.nih.gov/22110038/

Genes (236):
RPL37A, FTH1, GBA2, CDK2, PRCC, SERPINF1, ST3GAL2, UMPS, S100A4, ORMDL3, EPAS1, SORD, SDC2, CRAT, ADGRG5, RBM6, SCAMP5, MPST, DALRD3, CFAP65, LAP3, CDS2, UTP23, SLC25A32, HRAS,
EIF5B, CRADD, PYCR1, DBP, LAS1L, ARF6, SEC23A, ST6GAL1, NDUFA5, PLIN2, PSEN1, BICRA, CD59, MYL5, CERCAM, HOXD8, EIF4G1, MTOR, LETM1, KCNG4, HBG1, TROAP, WDR45, RPS7, METAP2,
IKBKG, CFAP206, HBA1, COMT, TEK, CRH, SLC15A2, AC100786.1, ZFX, SEPTIN9, CLTA, COX8A, ENC1, PTK7, IFRD2, NDN, PDP1, TPM3, TPBG, SLC16A1, MME, WNT10B, EPHB3, SNX17, HSPD1,
RBM48, MMP15, AAR2, GPR160, MEP1B, CGB1, NMT1, ACTR1B, BIN1, ART3, RPL3, ADAP1, CDK9, TRPV1, IL10, CSNK1D, BAZ1B, MSN, KLF5, CARM1, CTNNA1, PRAF2, AC010619.1, TCF21, SMC1A,
FCGRT, MRM1, GSS, ZNF688, ST6GALNAC6, DLAT, LAPTM4B, CRCP, TMED10, MCM3, BAZ2B, AC025165.7, GATAD2A, FRK, SLC38A1, NUCKS1, ANKRD13C, SLC4A5, RNF220, TMEM164, TMEM97, SRGN, PGS1, UBQLN2, HOXB6,
MPV17, RBM15B, FTL, HNRNPD, SPINK5, NDUFV1, FAM89B, MRPL52, EML1, DNAH2, PPP4R3A, NDUFA12, RAB13, AL513282.2, FIRRM, SMO, GPT, SERINC3, RPL27, DENND10, EIF4B, ANPEP, PRAC1, IFFO1, TUBA1B,
YTHDC2, IL6ST, USP11, KTI12, COL1A1, PTPN23, ATIC, RPLP0, HYAL2, MYH11, UBE2L6, EIF3D, HOXB13, ZNF207, NAT10, BLVRA, RPS13, PRPF4, RABEPK, CLIC1, WRNIP1, RNASEH2C, SDC1, H3-3A, RPL31,
PSMA5, CHD2, HOOK2, ZBTB4, PDGFRA, GLCE, MS4A3, ATP5ME, REEP5, BRME1, TAF1D, GDF15, ILF2, S100A16, GPBP1, MX1, ATP5PO, BBOF1, PKD1, DMTF1, MORF4L2, ELOC, VMA21, HMGCS2, EFEMP2,
CCNG1, SSBP4, RPS4X, KLHDC3, CYB561, CASP7, DARS1, MTDH, MAFG, VOPP1, ECHS1, RBM33, PEX11A, MBTPS1, EFEMP1, ZBTB18, VIM, CRNKL1, PLXND1, OGFOD2, HNRNPDL, ALDOC, ILDR1, AC093376.3, KIF5C,
TOR1A, FBXO34, METTL9, TEX264, BTG1, PLOD1, ANKRD10, SS18L2, SH3BGRL2, SLC1A1, APOE

Gene list: 12917207-TableS2
Study: PMID:12917207
